pachytene progression during oogenesis variant
Caenorhabditis elegans, WormBase phenotype annotations

Developing oocytes show defects in their entry, progression through or exit from the pachytene stage compared to control animals. Pachytene is a cell cycle process comprising the steps by which a cell progresses through the third stage of prophase I in meiosis, in which crossing over occurs between a chromatid in one partner and another chromatid in the homologous chromosome.

Identifier: WBPhenotype:0001946
Parent terms: is a meiotic progression prophase variant
Child terms with annotated genes: pachytene arrested germline nuclei (8); pachytene region organization variant (278)

Genes whose perturbation gives this phenotype (91):
- C03H5.10 (ncRNA): (RNAi) WBPaper00038381
- chs-1 (Chitin synthase chs-1): (RNAi) WBPaper00038381
- csn-6 (COP9 signalosome complex subunit 6): (RNAi) WBPaper00038381
- ctps-1 (CTP synthase): (RNAi) WBPaper00038381
- dhgd-1 (D-2-hydroxyglutarate dehydrogenase, mitochondrial): (allele) WBPaper00055896
- eef-1A.1 (Elongation factor 1-alpha): (RNAi) WBPaper00038381
- eif-2beta (Eukaryotic translation initiation factor 2 subunit 2): (RNAi) WBPaper00038381
- eif-3.C (Eukaryotic translation initiation factor 3 subunit C): (RNAi) WBPaper00038381
- eif-3.I (Eukaryotic translation initiation factor 3 subunit I;Serine-threonine kinase receptor-associated protein): (RNAi) WBPaper00038381
- erfa-1 (Eukaryotic peptide chain release factor subunit 1): (RNAi) WBPaper00038381
- F28C6.11 (ncRNA): (RNAi) WBPaper00038381
- F28D1.13 (ncRNA): (RNAi) WBPaper00038381
- fasn-1 (Fatty acid synthase): (RNAi) WBPaper00038381
- gld-1 (Female germline-specific tumor suppressor gld-1): (RNAi) WBPaper00038381
- H06I04.8 (ncRNA): (RNAi) WBPaper00038381
- H06I04.9 (ncRNA): (RNAi) WBPaper00038381
- his-47 (Histone H2A): (RNAi) WBPaper00038381
- his-57 (Histone H2A): (RNAi) WBPaper00038381
- his-61 (Histone H2A): (RNAi) WBPaper00038381
- his-65 (Histone H2A): (RNAi) WBPaper00038381
- his-68 (Histone H2A): (RNAi) WBPaper00038381
- hsp-1 (Heat shock protein hsp-1): (RNAi) WBPaper00038381
- inx-14 (Innexin-14): (RNAi) WBPaper00038381
- inx-8 (Innexin-8): (RNAi) WBPaper00038381
- inx-9 (Innexin): (RNAi) WBPaper00038381
- K11H12.12 (ncRNA): (RNAi) WBPaper00038381
- K11H12.13 (ncRNA): (RNAi) WBPaper00038381
- lpin-1 (LNS2/PITP domain-containing protein): (RNAi) WBPaper00038381
- lsm-5 (U6 snRNA-associated Sm-like protein LSm5): (RNAi) WBPaper00038381
- mek-2 (Dual specificity mitogen-activated protein kinase kinase mek-2): (RNAi) WBPaper00038381
- mir-250 (ncRNA): (allele) WBPaper00055896
- mir-35 (ncRNA): (allele) WBPaper00055896
- mir-36 (ncRNA): (allele) WBPaper00055896
- mir-37 (ncRNA): (allele) WBPaper00055896
- mir-38 (ncRNA): (allele) WBPaper00055896
- mir-39 (ncRNA): (allele) WBPaper00055896
- mir-40 (ncRNA): (allele) WBPaper00055896
- mir-41 (ncRNA): (allele) WBPaper00055896
- mir-61 (ncRNA): (allele) WBPaper00055896; (RNAi) WBPaper00055896
- mog-5 (putative pre-mRNA-splicing factor ATP-dependent RNA helicase mog-5): (RNAi) WBPaper00038381
- mpk-1 (Mitogen-activated protein kinase mpk-1): (allele) WBPaper00031318; (RNAi) WBPaper00038381; (RNAi) WBPaper00031318
- mup-4 (Transmembrane matrix receptor MUP-4): (RNAi) WBPaper00038381
- noca-1 (Non-centrosomal microtubule array protein 1): (RNAi) WBPaper00038381
- ostb-1 (Dolichyl-diphosphooligosaccharide--protein glycosyltransferase 48 kDa subunit): (RNAi) WBPaper00038381
- paa-1 (putative serine/threonine-protein phosphatase PP2A regulatory subunit): (RNAi) WBPaper00038381
- pcf-11 (CID domain-containing protein;Polyadenylation and cleavage factor homolog 11): (RNAi) WBPaper00038381
- rad-54.L (DNA repair and recombination protein RAD54-like): (allele) WBPaper00056624
- rbx-1 (RING-box protein 1): (RNAi) WBPaper00038381
- rpl-10a (Large ribosomal subunit protein uL1): (RNAi) WBPaper00038381
- rpl-12 (Large ribosomal subunit protein uL11): (RNAi) WBPaper00038381
- rpl-13 (Large ribosomal subunit protein eL13): (RNAi) WBPaper00038381
- rpl-15 (Large ribosomal subunit protein eL15): (RNAi) WBPaper00038381
- rpl-17 (Large ribosomal subunit protein uL22): (RNAi) WBPaper00038381
- rpl-26 (Large ribosomal subunit protein uL24): (RNAi) WBPaper00038381
- rpl-31 (Large ribosomal subunit protein eL31): (RNAi) WBPaper00038381
- rpl-39 (Large ribosomal subunit protein eL39): (RNAi) WBPaper00038381
- rps-10 (Plectin/eS10 N-terminal domain-containing protein): (RNAi) WBPaper00038381
- rps-15 (Small ribosomal subunit protein uS19): (RNAi) WBPaper00038381
- rps-19 (Small ribosomal subunit protein eS19): (RNAi) WBPaper00038381
- rps-20 (Small ribosomal subunit protein uS10): (RNAi) WBPaper00038381
- rps-23 (Small ribosomal subunit protein uS12): (RNAi) WBPaper00038381
- rps-26 (Small ribosomal subunit protein eS26): (RNAi) WBPaper00038381
- rps-27A (Ubiquitin-like protein 1): (RNAi) WBPaper00038381
- rps-3A (Small ribosomal subunit protein eS1): (RNAi) WBPaper00038381
- rps-5 (Small ribosomal subunit protein uS7): (RNAi) WBPaper00038381
- rps-6 (Small ribosomal subunit protein eS6): (RNAi) WBPaper00038381
- rps-7 (Small ribosomal subunit protein eS7): (RNAi) WBPaper00038381
- rps-8 (Small ribosomal subunit protein eS8): (RNAi) WBPaper00038381
- rps-9 (Small ribosomal subunit protein uS4): (RNAi) WBPaper00038381
- rpsa-1 (Small ribosomal subunit protein uS2): (RNAi) WBPaper00038381
- sel-11 (E3 ubiquitin-protein ligase hrd-1): (allele) WBPaper00055896
- skr-1 (Skp1-related protein): (RNAi) WBPaper00005129
- skr-2 (Skp1-related protein): (RNAi) WBPaper00005129
- snr-4 (putative small nuclear ribonucleoprotein Sm D2): (RNAi) WBPaper00038381
- snr-5 (putative small nuclear ribonucleoprotein F): (RNAi) WBPaper00038381
- snr-6 (putative small nuclear ribonucleoprotein E): (RNAi) WBPaper00038381
- snr-7 (putative small nuclear ribonucleoprotein G): (RNAi) WBPaper00038381
- tads-1 (Replication termination factor 2): (RNAi) WBPaper00038381
- tba-1 (Tubulin alpha chain): (RNAi) WBPaper00038381
- tbg-1 (Tubulin gamma chain): (RNAi) WBPaper00038381
- trcs-1 (Alpha/beta hydrolase fold-3 domain-containing protein): (RNAi) WBPaper00038381
- trcs-2 (TRansport of membrane to Cell Surface): (RNAi) WBPaper00038381
- ubq-2 (Ubiquitin): (RNAi) WBPaper00038381
- vha-11 (V-type proton ATPase subunit C): (RNAi) WBPaper00038381
- vps-4 (vesicle-fusing ATPase): (RNAi) WBPaper00038381
- Y32G9B.1 (DUF148 domain-containing protein;Ntox28 domain-containing protein;STI1 domain-containing protein): (RNAi) WBPaper00038381
- Y48G8AL.7 (Origin recognition complex subunit 6): (RNAi) WBPaper00038381
- Y62F5A.14 (ncRNA): (allele) WBPaper00055896
- Y62F5A.15 (ncRNA): (allele) WBPaper00055896
- Y62F5A.9 (uncharacterized protein): (allele) WBPaper00055896
- ZC434.4 (Ribosomal RNA-processing protein 7 homolog): (RNAi) WBPaper00038381

Further genes annotated to more specific terms (208):
abcf-1, ani-2, arf-1, arp-11, atad-3, atp-2, B0041.9, B0250.19, B0412.6, B0412.7, bcas-2, bud-13, byn-1, C05C8.7, C14C11.4, C16A3.11, C37C3.2, C47G2.3, cap-1, cars-1, cbp-1, cct-1, cct-2, cct-4, cct-5,
cct-6, cct-7, cct-8, cmd-1, col-131, copb-2, copd-1, copg-1, cosa-1, cpb-3, cpsf-1, czw-1, D1007.20, dad-1, dars-1, dgtr-1, dhc-1, dlc-1, dyn-1, ect-2, eef-1G, eef-2, eftu-2, egg-3, egl-45,
eif-1, eif-2Bdelta, eif-2gamma, eif-3.B, erfa-3, F01G10.9, F26C11.3, F32D8.13, F32D8.5, F35C5.3, F37C12.14, F38A1.8, F45G2.8, F54E7.11, fars-1, fib-1, gars-1, gck-1, gld-2, glp-4, hcp-3, hel-1, him-4, hrpr-1, hsp-4,
hsp-90, iff-1, ifg-1, ima-3, imb-3, kars-1, kin-19, knl-2, ksr-2, larp-1, lars-1, let-60, let-607, let-70, lin-45, lpd-2, mcm-6, mog-7, mrpl-47, mrps-10, nars-1, ned-8, nhr-112, nkb-1, nmy-2,
noah-2, npp-10, nspb-1, nspb-2, nspb-3, nspb-4, nspb-5, oma-1, osgn-1, pab-1, pap-1, pars-1, pbs-3, pbs-7, pigb-1, pitp-1, plrg-1, prp-19, prp-38, prp-8, ptc-1, R151.11, R151.12, R151.13, R186.3,
R186.8, ran-1, rars-1, rga-3, rho-1, rike-1, rme-8, rog-1, rpb-11, rpb-2, rpc-2, rpc-25, rpl-10L, rpl-11.1, rpl-14, rpl-18, rpl-18A, rpl-19, rpl-21, rpl-22, rpl-23, rpl-23A.2, rpl-3, rpl-30, rpl-35,
rpl-36, rpl-36A, rpl-4, rpl-5, rpl-6, rpl-7, rpl-7A, rpl-8, rpl-9, rplp-0, rps-11, rps-12, rps-13, rps-14, rps-16, rps-17, rps-18, rps-2, rps-21, rps-24, rps-28, rps-29, rps-3, rpt-5, rrsr-1,
sec-16A.1, sec-23, sec-5, sftb-1, skp-1, smgl-1, sna-3, snr-1, snr-2, spg-7, srpa-68, syf-1, syf-3, T01C3.11, T02H6.3, T05G5.17, T07A9.14, T11G6.5, T26G10.1, tag-307, teg-4, timm-23, tomm-40, tost-1, uaf-2,
ucr-1, vha-17, vtip-1, Y24D9A.10, Y24D9A.9, Y54G2A.15, Y54H5A.2, Y57E12AL.6
